Set: double-strand break repair via homologous recombination (GO:0000724)
Species: Caenorhabditis elegans
Database: WormEnrichr library GO Biological Process GeneRIF Predicted zscore
Set type: genes predicted for the term from their co-expression with genes already linked to it

Genes (200):
aap-1, ani-1, apc-1, ari-1.4, aspm-1, athp-1, athp-2, brf-1, C08F8.3, C17G10.1, C27D9.1, C27F2.7, C28A5.1, C30G12.6, C32D5.10, C49F5.6, C50B6.3, C50E3.5, C50F2.2, cbd-1, cdc-25.1, ced-3, chl-1, chs-1, citk-2,
cku-70, clk-2, coh-4, cpb-3, cpg-1, crml-1, cye-1, czw-1, D1044.6, deps-1, dgtr-1, dna-2, dnj-5, drp-1, drsh-1, duo-1, duo-3, dut-1, ect-2, egg-2, egg-3, eri-1, F23D12.2, F25G6.9, F26G1.1,
F33E11.3, F33G12.3, F45F2.10, F46B6.5, F52B5.2, F54E12.2, F55A12.5, F56C9.6, F57C9.4, gla-3, gld-3, glh-3, glp-1, gon-4, gsox-1, H04D03.2, H31G24.3, har-2, hcp-1, hcp-2, hcp-4, herd-1, heri-1, him-1, him-17,
hira-1, hpo-40, hrde-1, hrpk-2, hsr-9, htp-3, icp-1, ifet-1, ima-1, ima-2, ints-2, ints-7, isw-1, K09E3.7, K11H3.4, K12D12.5, klc-1, klp-19, lex-1, lotr-1, M116.5, mbtr-1, mcm-10, mcm-2, mcm-4,
meg-1, meg-4, mel-28, memi-1, memi-2, mes-4, met-2, mex-1, mip-1, mip-2, mre-11, msh-2, msh-6, mut-7, nasp-2, nefr-1, nemp-1, nmy-2, nos-1, npp-10, npp-14, npp-15, npp-21, npp-3, npp-6,
ntl-2.2, oops-1, orc-1, orc-4, parp-1, pash-1, pgap-1, pid-5, plk-1, pold-1, pole-1, puf-11, puf-8, R07B7.2, R09A8.1, R09A8.2, R119.1, R11D1.1, rcor-1, rev-3, rga-3, rme-2, rmh-1, rod-1, rtel-1,
scc-1, sep-1, sin-3, smc-4, smc-6, smgl-2, snpc-1.2, snpc-4, spd-2, spd-5, sqv-5, srgp-1, such-1, sumv-1, sun-1, T05F1.2, T07C4.3, T16G12.6, T19B4.5, T23H2.3, T24D1.2, T26A5.2, tbc-2, tbcd-1, tim-1,
trcs-2, ubr-5, ubxn-6, ufd-3, ulp-1, usip-1, usp28, W03C9.2, W06B4.1, wago-1, wdr-5.3, wee-1.3, wrn-1, xnd-1, xpf-1, Y119C1A.1, Y24F12A.1, Y43E12A.3, ythc-2, zif-1, zim-3, ZK973.1, ztf-20, zwl-1, zyg-9
